GO term: peptidyl-prolyl cis-trans isomerase activity
Species: Bos taurus
Database: Gene Ontology annotations
Description: Catalysis of the reaction: peptidyl-proline (omega=180) = peptidyl-proline (omega=0).
Identifier: GO:0003755
Synonyms: cis-trans proline isomerase activity
Parent terms: is a cis-trans isomerase activity; is a catalytic activity, acting on a protein
Aspect: molecular function
Evidence codes: IBA biological aspect of ancestor; IDA direct assay; IEA electronic annotation; ISA sequence alignment; ISS sequence or structural similarity

Genes annotated directly (3):
- FKBP1A (FKBP prolyl isomerase 1A): enables, IDA PMID:1701173; IEA; ISS; IBA; 1 more
- FKBP1B (FKBP prolyl isomerase 1B): enables, IEA; IBA; ISA PMID:12508222
- FKBP4 (FKBP prolyl isomerase 4): enables, IEA; IBA; ISS

Genes annotated directly: enables, IEA; IBA (12):
RANBP2, FKBP10, F1MNW5, A0A3Q1LJJ1, FKBP5, LOC613401, FKBP2, FKBP9, PPIL3, LOC786614, FKBP11, LOC112445968

Genes annotated directly: enables, IEA (18):
A0ABI0NKM5 A0ABI0NMT7 AIP AIPL1 CWC27 FKBP14 FKBP15 FKBP3 FKBP6 FKBP7 FKBP8 LOC526524 NKTR PIN4 PPIG PPIL2 PPIL4 PPIL6

Genes annotated directly: enables, IEA; ISS; IBA (11):
PIN1, PPIA, PPIB, PPIC, PPID, PPIE, PPIF, PPIH, PPIL1, PPWD1, PTPA

Shown not to apply (1):
- FKBP6 : enables, ISS
